GO term: hair cycle process
Species: Sus scrofa
Database: Gene Ontology annotations
Description: A multicellular organismal process involved in the cyclical phases of growth (anagen), regression (catagen), quiescence (telogen), and shedding (exogen) in the life of a hair; one of the collection or mass of filaments growing from the skin of an animal, and forming a covering for a part of the head or for any part or the whole of the body.
Identifier: GO:0022405
Parent terms: is a molting cycle process; part of hair cycle
Child terms with annotated genes: hair follicle development (18); hair follicle morphogenesis (11); hair follicle maturation (1)
Aspect: biological process
Evidence codes: IEA electronic annotation

Genes annotated directly (2):
- SOX18 (SRY-box transcription factor 18): involved in, IEA
- CDH3 (cadherin 3): involved in, IEA

Further genes annotated to more specific terms (17):
- A0A5G2QYQ8
- ALX4 (ALX homeobox 4)
- APCDD1 (APC down-regulated 1)
- DLX3 (distal-less homeobox 3)
- DSC1 (desmocollin 1)
- FZD3 (frizzled class receptor 3)
- INHBA (inhibin subunit beta A)
- KDSR (3-ketodihydrosphingosine reductase)
- KRT17
- KRT25 (keratin 25)
- KRT27 (keratin 27)
- KRT28 (keratin 28)
- KRT71 (keratin 71)
- RHBDF2 (rhomboid 5 homolog 2)
- SOX9 (SRY-box transcription factor 9)
- TGFB2 (transforming growth factor beta 2)
- WNT10A (Wnt family member 10A)
